utilization of nitrogen source: decreased (tryptophan)
Nakaseomyces glabratus CBS 138, Candida Genome Database phenotype annotations

Parent terms: is a utilization of nitrogen source: decreased

Genes whose perturbation gives this phenotype (1):
- GLN3 (nitrogen-responsive transcriptional regulator GLN3): null, haploid, classical genetics PMID:33879640
